Organism: Saccharomyces cerevisiae S288C
Source: Gene Ontology annotations
Aspect: molecular function
Evidence codes: IBA biological aspect of ancestor; IDA direct assay; IEA electronic annotation; IMP mutant phenotype; RCA reviewed computational analysis

Genes annotated directly (1):
- DAL3: enables, IMP PMID:3915539; IDA PMID:5965980; IEA; IBA; 1 more

GO term: ureidoglycolate lyase activity
Catalysis of the reaction: (S)-ureidoglycolate = glyoxylate + urea.
Identifier: GO:0050385
Parent terms: is a amidine-lyase activity
